GOCC_CYTOCHROME_COMPLEX
Mus musculus, MSigDB 2026.2.Mm, GO cellular component

cytochrome complex

Exact source: GO:0070069

Members (35):
Cox10, Cox15, Cox4i1, Cox4i2, Cox5a, Cox5b, Cox6a1, Cox6a2, Cox6b1, Cox6b2, Cox6c, Cox7a1, Cox7a2, Cox7a2l, Cox7b, Cox7b2, Cox7c, Cox8a, Cox8b, Cox8c, Cyc1, mt-Co1, mt-Co2, mt-Co3, mt-Cytb,
Ndufa4, Ugt1a1, Uqcr10, Uqcr11, Uqcrb, Uqcrc1, Uqcrc2, Uqcrfs1, Uqcrh, Uqcrq
